Disease: cataract 27
Species: Drosophila melanogaster
Database: Alliance of Genome Resources disease annotations
Description: A cataract that has material basis in mutation in the region 2p12.
Identifier: DOID:0110233
Synonyms: cataract 27 nuclear progressive; Cataract, Congenital, Nuclear Progressive; CCNP; CTRCT27; nuclear progressive cataract
Parent terms: is a genetic disease; is a cataract
Evidence codes: IEA electronic annotation

Associated genes (1):
- toy (twin of eyeless): implicated via orthology, IEA based on PAX6 (Hsa)
